Organism: Homo sapiens
Source: Enrichr library Cancer Cell Line Encyclopedia
Set type: genes highly expressed in a cancer cell line relative to other lines
Resource: https://portals.broadinstitute.org/ccle/home

Genes (188):
LILRA4, CALHM1, IRF5, MS4A6A, SASH3, ANKLE1, COL24A1, RNASE6, VPREB3, RC3H1, JCHAIN, IFNLR1, IKZF3, LOC643529, KCNJ12, FCMR, GPR65, ABCA6, PYHIN1, TBC1D10C, SIT1, SNORA68, RHBDD1, LOC100507616, ANKAR,
PDCD1, SLC14A2, NADK, GPR146, IGHM, PTTG2, DNMT3A, GRAP, BTN1A1, GGA1, GPM6A, TNFSF8, TCL1A, RRN3P3, TAGAP, HLA-DQA1, TFEC, NIBAN3, IGLL3P, EGR2, IL16, PPP1R16B, SLA, DTX1, LRCH4,
CD83, TNFRSF4, NFATC1, RASAL1, PRKCB, TLK1, MPEG1, H2AC16, MSL3, CARD11, LOC285095, TRBC2, LSP1, IGLV3-19, PRF1, FAM81A, CLECL1, SPIB, SHCBP1L, ARHGAP25, C12orf42, LOC100652740, HUWE1, CD79A, TIGIT,
RUBCNL, KATNAL2, SH3TC1, IGLV7-43, AFF3, OPRL1, LOC400958, IGLV6-57, LOC100507322, MS4A1, LILRB4, CYSLTR1, FCGR2B, CD86, SIGLEC10, TKTL1, NAPSB, CD79B, LOC100505549, LAX1, GPER1, PNOC, EGR3, KIF26B, POMC,
H3C3, XK, KRT73, CD52, LOC284837, TLR9, CD5, CYBB, GAPT, SKAP1, TRAPPC10, TNFRSF13C, SCAF4, CCR7, SLC25A53, PPP2R3B, CD19, BANK1, IGLV9-49, KLHL14, NR4A3, CXCR5, PRKY, ESPNL, NLRC4,
BTK, FCRLA, CXorf65, DDN, TNFSF14, PTPRCAP, CD27, HVCN1, LY86, PLD4, GPR18, TLR7, JAML, GUSBP11, ITGB1BP2, P2RY10, TRAJ41, SHISAL2A, ATXN7L2, H2AC4, LOC374443, H3C7, GTSF1L, ASMT, ATXN7L1,
SLC17A9, ENTPD1, CD7, DUSP2, LOC728743, LOC285972, CD180, CD72, AICDA, ERMN, TRDV3, TLR10, ABCA9, LOC100505657, LOC100505500, FCRL5, CCDC69, NFKBID, NOL10, UGT2B17, FGD2, PARP15, PUS10, ACY3, TNFRSF13B,
ARHGAP24, CCL4, ZNF783, TASL, TNF, LOC100288432, PPP1R17, ZBTB32, INPP5D, DOK3, SH2B2, CD69, TERT

Gene list: MINO HAEMATOPOIETIC AND LYMPHOID TISSUE
